Organism: Homo sapiens
Source: miEAA, miRWalk GO mature

microRNAs (54):
hsa-miR-204-5p, hsa-miR-222-3p, hsa-miR-101-3p, hsa-miR-192-5p, hsa-miR-149-5p, hsa-miR-133a-3p, hsa-miR-215-5p, hsa-miR-340-5p, hsa-miR-1229-3p, hsa-miR-328-3p, hsa-miR-16-5p, hsa-let-7e-5p, hsa-miR-335-5p, hsa-miR-1226-3p, hsa-miR-18a-5p, hsa-miR-223-3p, hsa-let-7a-5p, hsa-miR-1180-3p, hsa-mir-31, hsa-miR-130b-3p, hsa-miR-423-5p, hsa-miR-7-5p, hsa-miR-200c-3p, hsa-miR-10a-5p, hsa-miR-92a-3p,
hsa-miR-93-5p, hsa-miR-877-3p, hsa-miR-124-3p, hsa-miR-128-3p, hsa-let-7b-5p, hsa-miR-26b-5p, hsa-miR-3176, hsa-miR-30b-5p, hsa-miR-342-3p, hsa-miR-19a-3p, hsa-miR-331-3p, hsa-miR-615-3p, hsa-miR-106a-5p, hsa-miR-186-5p, hsa-miR-320b, hsa-miR-155-5p, hsa-miR-19b-3p, hsa-miR-484, hsa-miR-183-5p, hsa-miR-25-3p, hsa-miR-34a-5p, hsa-miR-320a-3p, hsa-miR-148b-3p, hsa-miR-17-5p, hsa-miR-148a-3p,
hsa-miR-20b-5p, hsa-miR-31-5p, hsa-miR-1-3p, hsa-miR-193b-3p

microRNA set: GO0019898 extrinsic to membrane
